Organism: Homo sapiens
Source: Gene Ontology annotations
Aspect: molecular function
Evidence codes: IDA direct assay; IEA electronic annotation

Genes annotated directly (2):
- CDYL (chromodomain Y like): enables, IDA PMID:28803779; IEA
- ECHS1: enables, IEA

GO term: (2E)-butenoyl-CoA hydratase activity
Catalysis of the reaction: 3-hydroxybutanoyl-CoA = (2E)-butenoyl-CoA + H2O. (2E)-butenoyl-CoA is also known as crotonoyl-CoA.
Identifier: GO:0120092
Synonyms: crotonyl-CoA hydratase activity
Parent terms: is a 3-hydroxyacyl-CoA dehydratase activity
